GO term: pyridoxine metabolic process
Species: Dictyostelium discoideum
Database: Gene Ontology annotations
Description: The chemical reactions and pathways involving pyridoxine, 2-methyl-3-hydroxy-4,5-bis(hydroxymethyl)pyridine, one of the vitamin B6 compounds. Pyridoxal, pyridoxamine and pyridoxine are collectively known as vitamin B6, and are efficiently converted to the biologically active form of vitamin B6, pyridoxal phosphate.
Identifier: GO:0008614
Synonyms: pyridoxine metabolism
Parent terms: is a vitamin B6 metabolic process
Child terms with annotated genes: pyridoxine biosynthetic process (2)
Aspect: biological process
Evidence codes: IBA biological aspect of ancestor; ISS sequence or structural similarity

Genes annotated directly (2):
- DDB_G0288305 (SNO glutamine amidotransferase family protein): involved in, IBA
- DDB_G0288299 (vitamin B6 biosynthesis family protein): acts upstream of or within, ISS

Further genes annotated to more specific terms (1):
- DDB_G0278107 (pyridoxamine-5'-phosphate:oxygen oxidoreductase)
